Organism: Homo sapiens
Source: Harmonizome dataset TargetScan Predicted Nonconserved microRNA Targets
Set type: microRNA
Association: target gene-microRNA associations predicted using nonconserved miRNA seed sequences
Measurement: association by computational motif search

Genes (595):
COPS8, ZDHHC20, OMG, APOBEC4, PTGS2, PRR15, NXPH1, SLC7A10, TNFRSF21, PAGE2, DCDC1, MORF4L2, STXBP5, INTS7, LZIC, C7orf33, MANEA, HTR2A, TMEM71, DTWD2, PEX12, GPR52, ATP11B, ZC3H14, SERPINB2,
C12orf75, CIP2A, PAGE2B, ILF2, F5, FBXO4, HECW2, DCPH1, KREMEN1, TAF1B, CDKN2B, HDDC3, ABTB2, KCNJ3, SAPCD2, TP53INP1, RYR2, HAUS4, SLC35G1, WAC, SENP1, GIMAP8, SYNPO2L, MARCHF5, MSS51,
ANKLE2, CERS6, RASGRP1, DENND4C, ZNF202, LINC02860, DIRAS2, EPCIP, FAM32A, UNC5CL, SECISBP2, TSPAN13, IQGAP2, TNFRSF10B, EID1, ABCD2, RBP5, RNF20, SLC25A24, PADI2, PPP1R21, PLCL2, MORC3, TTC27, HDX,
SPATA18, KCNH1, ATF2, TIRAP, AREL1, ZNF180, ZSCAN31, KIAA0753, CACHD1, MYCBPAP, STK10, DISC1, GPM6B, TMEM267, GABRA5, RNF185, PPIP5K2, GP1BA, ZNF253, CD44, RFESD, STRBP, MDGA2, ZNF365, AGTR2,
INTS13, HLCS, SRPRB, KRTAP24-1, WASHC4, PIAS3, UBE2NL, ABCG2, MIF4GD, RRP1B, TNN, NR2E3, RPGR, PBX1, RNF38, TOMM20, ABCD4, KCNJ13, GNG2, SUGP2, ZBTB34, VCAM1, PPP1R8, SEL1L, PI15,
NEGR1, FAH, DNAJC5G, PRR23C, SRGAP1, GTF2F1, ENOX1, NPY1R, DIXDC1, LRRIQ3, SIRT6, POMGNT2, KLHL13, PRR20E, TRIT1, PRR20D, PRR20C, MRPS25, MRPS27, PRR20B, SYCP1, TCP11L1, MEOX1, PLEKHA5, SEMA7A,
SMCP, ZXDB, CEP57L1, GABARAPL2, SOBP, PMEPA1, TIMM13, PAIP1, ARFGEF2, EEF1A1, FBXL17, TAFA1, GTPBP3, PHLDA1, AKT3, MAGEE1, WT1, SLC13A1, GNL3, CYTL1, VPS26C, CORO2B, PLEK, PLEKHG4B, EXOC6,
CSNK1A1, PRR20A, NAIP, TP53TG3C, CWC25, REM2, XKR7, CD86, ZBTB33, ESRRB, PRDM6, BCO2, ABCC5, COLQ, SDHAF1, ZNF502, ATP1A4, TNFRSF1A, TP53TG3, LEF1, PLAGL1, SLAMF1, KITLG, CHMP1B, RUSC1-AS1,
ANKRD28, TP53TG3B, SCN3B, ZNF519, MAMDC2, ITSN1, ZNF248, NTAQ1, SMAD1, MNDA, MXRA7, G3BP1, OLR1, POLDIP3, KRT7, CREG1, PLD6, DNAI4, SYNE2, CHRAC1, TNRC6A, ARPIN-AP3S2, SLITRK1, ASB2, AP3S2,
NCEH1, CCDC77, EAPP, DERL1, GDPD1, GUCY1B1, CSN2, CDKL2, RNGTT, TM2D3, KLF17, CNBD1, SLC6A15, PCSK6, TANC1, CCDC186, B3GALNT2, TMEM41B, RPP25, INSR, SERPINA10, SFMBT1, FBXO40, PCM1, NIPAL4,
BCLAF3, CILP, ANKRD36, C19orf73, CUL4A, PRRC1, STRADB, NATD1, ANGPTL4, ULBP1, ADA2, JAK3, HDIP1, UBA5, TSTD2, LRRC18, GOLGA3, AHSA2P, IDI1, KRT10-AS1, FBXL12, FAM86B1, SLC9A4, ATP11AUN, UTP20,
ZBTB14, GPLD1, NLRC3, ZNF776, SH2D1A, TMEM237, NCOA1, ZSCAN2, CHD1, NEMP2, ECHDC1, RAB4A, GTF2H1, ADAMTS13, MICU3, ZNF587B, NEXN, NRG1, RRN3, NOVA1, LIN54, ZNF644, PIRT, CD93, DHFR,
SYT9, C15orf62, SRSF11, RAMP3, ST3GAL6, PRKAG2, AP2B1, RXRA, ZNF83, NAXD, PDE4B, UBQLN1, CBX6, RPS23, CSDE1, TXNDC9, CASP7, PRX, RRAGD, KCNJ8, DYNC2LI1, DHFR2, BACE2, ZNF37A, CTXN2,
ZNF780B, CCL1, ZNF814, ZNF780A, CEP19, ZNF805, QSER1, STAG1, TSPAN2, NDP, DUSP28, FBXO28, IGF1R, HSF2BP, PTPRN2, C2orf69, EEF2KMT, NLRP9, VPS13C, SKP1, CGA, PSPC1, RCAN3, BIN3, EIF3A,
NAP1L1, PLEKHA8, ERAP1, SRRM4, BICD1, PTGS1, HEPACAM2, FAM86C1P, EEIG2, SUCLG2, GSG1, MMP10, ALDH16A1, GNB5, NUDT1, CFAP77, MYOZ3, CCDC117, KLHL4, TMPRSS12, WFS1, ZNF630, PKIA, CTSC, MMD,
PPP3R2, ZNF616, EFCAB5, RNF141, BEND7, ZNF503, ACP3, MROH9, AHCYL2, MICU2, UBXN6, FRMD4B, AIFM2, TIGIT, CDK2AP1, ITPRIPL2, PCDHAC1, RFX4, CDHR3, ZNF251, IRF5, NMT2, PCNX1, EIF2A, DYRK3,
SHPK, RBMX, IFT140, SESN1, WNT16, AKIRIN1, IL1A, RAB11FIP4, NR1D2, IRAG1, TSPAN11, OAS1, MTSS1, MAPK1IP1L, EIF2B1, BPNT1, NEO1, SCYL3, PIGN, PAPLN, GCNT2, C5orf15, C9orf72, TRIM25, GTF3C1,
PSD3, SAV1, ZNF557, FREM2, DCHS2, IFT80, DTNA, TBX19, DPY30, ADAT1, NUTM2G, SLC16A4, THAP9, PRLR, PAQR6, LYST, DIPK2B, ADD2, C2CD2, CDSN, KLF5, GNAI3, DNAH14, CYB5D2, IP6K3,
PLAAT5, PRPF18, CCDC3, C14orf39, C15orf40, COX10, RASSF8, ZSCAN26, C1orf141, FAR2, VMA21, RPL26L1, UBFD1, ZNF684, RAMP1, S100A7A, SACS, KBTBD8, CNTNAP5, NOTCH4, RELA, ZRANB1, HORMAD2, TMEM225, GPX8,
MITF, DNAJC21, LRRFIP2, MYO5A, ARHGEF4, CELF1, STAT2, SEC61A2, LRRC8B, RPE, H3-3B, ICOS, ZNF276, MIOS, MRPL53, IQCH, SPATA6, NIBAN3, SUPT4H1, SERPINB7, HBEGF, PPM1D, ZNF681, TMEM107, TAS2R20,
RXRG, SEPTIN4, TENM3, NHLH2, NIPSNAP1, SEC22A, KRT80, VPS13A, ZNF407, TRIM34, IL12B, HMOX1, HSPA9, TAF5, PRKX, CMTM2, SKA2, SLC2A10, PHOSPHO1, KCNA2, COA8, BFAR, WFDC3, GCC1, SFMBT2,
TRIM6-TRIM34, COX11, SLC4A5, ZNF282, NCF2, GPR63, DTHD1, H2BC12, NF2, IFIT2, SLC25A46, AIF1L, FAM222A, RIDA, ZFP14, FAM90A1, NFYB, EARS2, SLC30A5, P2RX4, ALOXE3, STX3, CARD14, GPI, DPYD,
E2F7, IL26, USP47, ZNF585B, WDR64, GPR137C, ATAD5, COPS2, FUT1, CD209, HOXA13, NCKIPSD, CCPG1, RBM12, SAR1B, LRRC15, GOLGA7B, RAB39A, TTLL2, CTNNA2, CCZ1, NKIRAS1, SNRK, FOXH1, SULF1,
TRIM44, GLYATL1, LY6S-AS1, PRELID2, PRRT2, RNF144A, ANKZF1, POGLUT3, RSPO2, SUGCT, ZKSCAN2, RRP15, HOXB7, OTUD7B, ME2, AP3M2, ITK, MAK, CTNNAL1, RSBN1

Set: hsa-miR-3180-5p
Link: http://www.targetscan.org/cgi-bin/targetscan/vert_70/targetscan.cgi?mirg=hsa-miR-3180-5p
